Organism: Homo sapiens
Source: Rat Genome Database disease ontology annotations
Evidence codes: EXP inferred from experiment; IAGP association of genotype and phenotype; IDA direct assay; ISS sequence or structural similarity

Genes annotated directly (3):
- AGTR1 (angiotensin II receptor type 1): IAGP PMID:21771600
- FXN (frataxin): EXP from CTD PMID:12923074; IAGP from ClinVar; IAGP PMID:10543403; 4 more | onset, IAGP PMID:22409940 | treatment, IDA PMID:22113996; IDA PMID:32646255; IDA PMID:37166361
- MT-ND1 (mitochondrially encoded NADH dehydrogenase 1): IAGP PMID:18807169

Disease: Friedreich ataxia
An autosomal recessive disease, usually of childhood onset, characterized pathologically by degeneration of the spinocerebellar tracts, posterior columns, and to a lesser extent the corticospinal tracts. Clinical manifestations include GAIT ATAXIA, pes cavus, speech impairment, lateral curvature of spine, rhythmic head tremor, kyphoscoliosis, congestive heart failure (secondary to a cardiomyopathy), and lower extremity weakness. Most forms of this condition are associated with a mutation in a gene on chromosome 9, at band q13, which codes for the mitochondrial protein frataxin. (From Adams et al., Principles of Neurology, 6th ed, p1081; N Engl J Med 1996 Oct 17;335(16):1169-75) The severity of Friedreich ataxia associated with expansion of GAA repeats in the first intron of the frataxin gene correlates with the number of trinucleotide repeats. (From Durr et al, N Engl J Med 1996 Oct 17;335(16):1169-75)
Identifier: DOID:12705
Synonyms: Friedreich's Ataxia; Friedreich's Disease; Friedreich's Familial Ataxia; Friedreich's Hereditary Ataxia; Friedreich's hereditary ataxias; Friedreich's hereditary spinal ataxia
Parent terms: is a autosomal recessive cerebellar ataxia; is a mitochondrial metabolism disease; is a primary cerebellar degeneration
Child terms with annotated genes: Friedreich ataxia 1 (1); Friedreich ataxia 2 (1)
